# HIV life cycle

Organism: Homo sapiens
Source: Enrichr library BioPlanet 2019
Set type: genes taking part in a curated pathway
Resource: https://tripod.nih.gov/bioplanet/

Genes (118):
TAT, POLR2C, SUPT4H1, TSG101, SUPT16H, CCNH, PPIA, TAF10, RNGTT, NUP188, POLR2H, NUP50, NUP160, TAF11, CCNT2, RANBP2, RANBP1, SSRP1, GTF2A1, SEH1L, NCBP1, TAF5, SUPT5H, NELFA, POLR2I,
PSIP1, GTF2F2, ELOA, NUP62, CTDP1, NELFB, TBP, POLR2G, RNMT, NUP35, NELFE, TAF4B, UBC, BANF1, MNAT1, POLR2D, NUP43, TAF1, POM121, GTF2H3, GTF2H4, POLR2E, NUP205, NUP42, CCNT1,
NUP155, NUP98, NUP153, NUP214, POLR2J, POLR2K, NUP88, POLR2L, TPR, AAAS, VPS37C, POLR2A, NUP85, HMGA1, GTF2E2, LIG1, RANGAP1, NUP93, TAF13, XRCC6, UBA52, RAN, VPS37B, NMT1, ELL,
RCC1, FEN1, NELFCD, NUP54, POLR2B, ERCC2, ELOB, CDK7, GTF2H2, ERCC3, NUP58, GTF2A2, NUP133, TAF6, GTF2B, GTF2E1, VPS28, UBB, TAF9, GTF2F1, CCR5, XRCC5, CDK9, TAF4, VPS37D,
CD4, NMT2, GTF2H1, VPS37A, RPS27A, ELOC, RAE1, NCBP2, LIG4, NUP37, NUP210, TCEA1, CXCR4, NUP107, POLR2F, TAF12, XPO1, XRCC4
